Factor: ZNF560 (zinc finger protein 560)
Species: Homo sapiens
Database: ChIP-Atlas target genes
Method: ChIP-seq peaks within 1 kb of the transcription start site, averaged over public experiments; at most 1,000 genes are listed

Genes ranked by mean peak score (78):
- PITPNC1 (phosphatidylinositol transfer protein cytoplasmic 1)
- CAPN2 (calpain 2)
- PGRMC1 (progesterone receptor membrane component 1)
- MKLN1 (muskelin 1)
- IQCH (IQ motif containing H)
- AAGAB (alpha and gamma adaptin binding protein)
- TEX19 (testis expressed 19)
- CYP4F11 (cytochrome P450 family 4 subfamily F member 11)
- EGR3 (early growth response 3)
- CACNG2 (calcium voltage-gated channel auxiliary subunit gamma 2)
- TTC1 (tetratricopeptide repeat domain 1)
- ZNF75A (zinc finger protein 75A)
- TIGD7 (tigger transposable element derived 7)
- TRIM67 (tripartite motif containing 67)
- SIX5 (SIX homeobox 5)
- RPS14 (ribosomal protein S14)
- SH2B2 (SH2B adaptor protein 2)
- MTO1 (mitochondrial tRNA translation optimization 1)
- MED21 (mediator complex subunit 21)
- HMGA1 (high mobility group AT-hook 1)
- POLR2J3 (RNA polymerase II subunit J3)
- USP17L5 (ubiquitin specific peptidase 17 like family member 5)
- USP17L30 (ubiquitin specific peptidase 17 like family member 30)
- USP17L29 (ubiquitin specific peptidase 17 like family member 29)
- USP17L28 (ubiquitin specific peptidase 17 like family member 28)
- USP17L27 (ubiquitin specific peptidase 17 like family member 27)
- USP17L26 (ubiquitin specific peptidase 17 like family member 26)
- USP17L25 (ubiquitin specific peptidase 17 like family member 25)
- USP17L24 (ubiquitin specific peptidase 17 like family member 24)
- OLFM2 (olfactomedin 2)
- TAOK3 (TAO kinase 3)
- COL6A1 (collagen type VI alpha 1 chain)
- FRA10AC1 (FRA10A associated CGG repeat 1)
- CRTAC1 (cartilage acidic protein 1)
- RRN3 (RNA polymerase I transcription factor RRN3)
- NOL6 (nucleolar protein 6)
- INPP4B (inositol polyphosphate-4-phosphatase type II B)
- LTBP2 (latent transforming growth factor beta binding protein 2)
- SPATS2L (spermatogenesis associated serine rich 2 like)
- RND1 (Rho family GTPase 1)
- LOC112694756 (uncharaterized LOC112694756)
- ARL8B (ARF like GTPase 8B)
- GOLGA3 (golgin A3)
- TDRKH (tudor and KH domain containing)
- LRP6 (LDL receptor related protein 6)
- TMEM87B (transmembrane protein 87B)
- CELSR2 (cadherin EGF LAG seven-pass G-type receptor 2)
- PDE1B (phosphodiesterase 1B)
- PDE4D (phosphodiesterase 4D)
- NOTCH2NLA (notch 2 N-terminal like A)
- ADA (adenosine deaminase)
- WDR70 (WD repeat domain 70)
- GRHL3 (grainyhead like transcription factor 3)
- ZNF829 (zinc finger protein 829)
- ZNF568 (zinc finger protein 568)
- WNT8A (Wnt family member 8A)
- SPACA6 (sperm acrosome associated 6)
- RXRG (retinoid X receptor gamma)
- NAA16 (N-alpha-acetyltransferase 16, NatA auxiliary subunit)
- MTRF1 (mitochondrial translation release factor 1)
- LHFPL3 (LHFPL tetraspan subfamily member 3)
- PPP1R16A (protein phosphatase 1 regulatory subunit 16A)
- SPSB1 (splA/ryanodine receptor domain and SOCS box containing 1)
- MC5R (melanocortin 5 receptor)
- PRMT8 (protein arginine methyltransferase 8)
- ZFP14 (ZFP14 zinc finger protein)
- IP6K2 (inositol hexakisphosphate kinase 2)
- TMEM114 (transmembrane protein 114)
- ARFGEF2 (ARF guanine nucleotide exchange factor 2)
- OCA2 (OCA2 melanosomal transmembrane protein)
- LGR6 (leucine rich repeat containing G protein-coupled receptor 6)
- ADGRG1 (adhesion G protein-coupled receptor G1)
- ARSA (arylsulfatase A)
- RAB7B (RAB7B, member RAS oncogene family)
- SPRING1 (SREBF pathway regulator in golgi 1)
- RNFT2 (ring finger protein, transmembrane 2)
- RBSN (rabenosyn, RAB effector)
- IRF4 (interferon regulatory factor 4)
